ganglioside biosynthetic process
Homo sapiens, Gene Ontology annotations

The chemical reactions and pathways resulting in the formation of gangliosides that begins with the synthesis of a tetrasaccharide core Gal-beta-1,3-GalNAc-beta-1,4-Gal-beta-1,4-Glc-ceramide. This core can be further elongated with the sequential addition of various carbohydrate units including the addition of one or more sialic acid residues.

Identifier: GO:0001574
Synonyms: ganglio-series glycosphingolipid biosynthesis; ganglioside anabolism; ganglioside biosynthesis; ganglioside formation; ganglioside synthesis
Parent terms: is a ganglioside metabolic process; is a glycosphingolipid biosynthetic process; is a ceramide biosynthetic process
Aspect: biological process
Evidence codes: IBA biological aspect of ancestor; IC inferred by curator; IDA direct assay; IEA electronic annotation; IMP mutant phenotype; ISS sequence or structural similarity

Genes annotated directly (16):
- B3GALT4 (beta-1,3-galactosyltransferase 4): involved in, IDA PMID:9582303
- B4GALNT1 (beta-1,4-N-acetyl-galactosaminyltransferase 1): involved in, IMP PMID:1601877; IDA PMID:7487055; IDA PMID:7890749; IBA
- B4GALT5 (beta-1,4-galactosyltransferase 5): involved in, ISS; IEA
- B4GALT6 (beta-1,4-galactosyltransferase 6): involved in, ISS; IEA
- ST3GAL1 (ST3 beta-galactoside alpha-2,3-sialyltransferase 1): involved in, IDA PMID:8027041; IEA
- ST3GAL2 (ST3 beta-galactoside alpha-2,3-sialyltransferase 2): involved in, IDA PMID:8920913; IEA
- ST3GAL3 (ST3 beta-galactoside alpha-2,3-sialyltransferase 3): involved in, IEA
- ST3GAL5 (ST3 beta-galactoside alpha-2,3-sialyltransferase 5): involved in, IC PMID:9822625
- ST6GALNAC3 (ST6 N-acetylgalactosaminide alpha-2,6-sialyltransferase 3): involved in, IBA
- ST6GALNAC4 (ST6 N-acetylgalactosaminide alpha-2,6-sialyltransferase 4): involved in, IBA
- ST6GALNAC5 (ST6 N-acetylgalactosaminide alpha-2,6-sialyltransferase 5): involved in, IBA
- ST6GALNAC6 (ST6 N-acetylgalactosaminide alpha-2,6-sialyltransferase 6): involved in, ISS; IBA
- ST8SIA2 (ST8 alpha-N-acetyl-neuraminide alpha-2,8-sialyltransferase 2): involved in, IDA PMID:10766765
- ST8SIA3 (ST8 alpha-N-acetyl-neuraminide alpha-2,8-sialyltransferase 3): involved in, IDA PMID:10766765; IEA
- ST8SIA4 (ST8 alpha-N-acetyl-neuraminide alpha-2,8-sialyltransferase 4): involved in, IDA PMID:10766765
- ST8SIA6 (ST8 alpha-N-acetyl-neuraminide alpha-2,8-sialyltransferase 6): involved in, IEA; ISS PMID:11980897
